Organism: Xenopus laevis
Source: Xenbase phenotype annotations

Genes whose perturbation gives this phenotype (6):
- nsd2.L (nuclear receptor binding SET domain protein 2 L homeolog): morpholino injection PMID:31031646
- nelfa.L (negative elongation factor complex member A L homeolog): morpholino injection PMID:31031646
- hmgn1.S (high mobility group nucleosome binding domain 1 S homeolog): morpholino injection PMID:34478234
- hmgn1.L (high mobility group nucleosome binding domain 1 L homeolog): morpholino injection PMID:34478234
- letm1.L (leucine zipper-EF-hand containing transmembrane protein 1 L homeolog): morpholino injection PMID:31031646
- tacc3.L (transforming acidic coiled-coil containing protein 3 L homeolog): morpholino injection PMID:31031646

Phenotype: abnormal chondrocranium morphology
Any unspecified morphological anomaly of the chondrocranium, such as, for example, abnormal shape or colour.
Identifier: XPO:0101681
Synonyms: abnormal morphology of chondrocranium
